Organism: Homo sapiens
Source: MSigDB 2026.2.Hs, GO biological process

Members (38):
- ADAM17 (ADAM metallopeptidase domain 17)
- AIRE (autoimmune regulator)
- ARTN (artemin)
- BAP1 (BRCA1 associated deubiquitinase 1)
- CDH17 (cadherin 17)
- CITED2 (Cbp/p300 interacting transactivator with ED-rich tail 2)
- CXCR5 (C-X-C motif chemokine receptor 5)
- EPHB3 (EPH receptor B3)
- FADD (Fas associated via death domain)
- FGF10 (fibroblast growth factor 10)
- FOXE1 (forkhead box E1)
- FOXI3 (forkhead box I3)
- FOXN1 (forkhead box N1)
- HAND2 (heart and neural crest derivatives expressed 2)
- HES1 (hes family bHLH transcription factor 1)
- LRP5 (LDL receptor related protein 5)
- LRRC17 (leucine rich repeat containing 17)
- LTBR (lymphotoxin beta receptor)
- NFKBIZ (NFKB inhibitor zeta)
- NKX2-5 (NK2 homeobox 5)
- PCID2 (PCI domain containing 2)
- PDPN (podoplanin)
- PITX2 (paired like homeodomain 2)
- PTPRC (protein tyrosine phosphatase receptor type C)
- RET (ret proto-oncogene)
- RIPK3 (receptor interacting serine/threonine kinase 3)
- RORC (RAR related orphan receptor C)
- SBDS (SBDS ribosome maturation factor)
- SHH (sonic hedgehog signaling molecule)
- SIX1 (SIX homeobox 1)
- SOD1 (superoxide dismutase 1)
- TBX1 (T-box transcription factor 1)
- TCF21 (transcription factor 21)
- TGFB1 (transforming growth factor beta 1)
- TGFBR1 (transforming growth factor beta receptor 1)
- TP53 (tumor protein p53)
- TRAF3IP2 (TRAF3 interacting protein 2)
- ZBTB1 (zinc finger and BTB domain containing 1)

Gene list: GOBP_HEMATOPOIETIC_OR_LYMPHOID_ORGAN_DEVELOPMENT
hematopoietic or lymphoid organ development
Exact source: GO:0048534
